BLOOD MODULE 1 5 MYELOID LINEAGE 1
Homo sapiens, SignatureDB (Staudt laboratory)

Genes (111):
ACP3, ADAP2, AIF1, ANXA2, APLP2, ARHGEF40, ASGR1, BCKDK, BLVRA, LRMDA, PRMT2IP, CALML4, CARD9, CD14, CD163, CD1D, CD86, CD93, CFD, CPPED1, CPVL, CST3, CSTA, CTNNA1, CTSB, CTSS, CUX1, DIAPH2, DMXL2, DUSP3, EMILIN2, ADGRE1, ADGRE2, EPB41L3, EXT1, FCGR2A, FCN1, FXYD6, GAA, COLGALT1, GM2A, GNS, GRN, HCK, HK3, HNMT, HOMER3, HSD17B11, IGSF6, IMPDH1, KIAA0930, SHTN1, KSR1, KYNU, LGALS2, LILRA1, LILRA2, LILRB1, LILRB2, LILRB3, LRPAP1, LST1, LY86, MTMR11, MYD88, NAAA, NAGA, NCF2, NCF4, NKIRAS2, NPL, OS9, PEA15, PECAM1, CPQ, PILRA, PLBD1, PLXDC2, PLXNB2, PPM1F, RAB31, RHOQ, RNF130, S100A11, SCPEP1, SECTM1, SEMA4A, SERPINA1, SIGLEC7, SLC11A1, SLC15A3, SLC67A1, SLC27A1, SLC2A6, SLC7A7, STAB1, SULF2, SULT1A3, TBXAS1, TGFBI, TLR2, TNFRSF1B, TNFSF12-TNFSF13, TNFSF13, TNFSF13B, TPP1, TRIOBP, TSPAN4, VCAN, VDR, ZNF467
